15750623-Table1
Homo sapiens, Harmonizome dataset GeneSigDB Published Gene Signatures

Study: PMID:15750623
Link: http://genesigdb.org/genesigdb/signaturedetail.jsp?signatureId=15750623-Table1
Set type: PubMedID
Association: gene-PubMedID associations by PubMedID of publication reporting gene signature
Measurement: association by data aggregation

Genes (59):
- ACOT7 (acyl-CoA thioesterase 7)
- ACSBG1 (acyl-CoA synthetase bubblegum family member 1)
- ADM (adrenomedullin)
- ALDOC (aldolase, fructose-bisphosphate C)
- ATP1B1 (ATPase Na+/K+ transporting subunit beta 1)
- ATP2A2 (ATPase sarcoplasmic/endoplasmic reticulum Ca2+ transporting 2)
- B3GNT2 (UDP-GlcNAc:betaGal beta-1,3-N-acetylglucosaminyltransferase 2)
- CALM1 (calmodulin 1)
- CALY (calcyon neuron specific vesicular protein)
- CAMK2G (calcium/calmodulin dependent protein kinase II gamma)
- CHN1 (chimerin 1)
- CLSTN1 (calsyntenin 1)
- CLU (clusterin)
- CRYAB (crystallin alpha B)
- CSDC2 (cold shock domain containing C2)
- CST3 (cystatin C)
- CTSD (cathepsin D)
- DCN (decorin)
- DNAH5 (dynein axonemal heavy chain 5)
- FOS (Fos proto-oncogene, AP-1 transcription factor subunit)
- FTH1 (ferritin heavy chain 1)
- GHITM (growth hormone inducible transmembrane protein)
- GJA1 (gap junction protein alpha 1)
- GNAS (GNAS complex locus)
- GRINA (glutamate ionotropic receptor NMDA type subunit associated protein 1)
- GSTM1 (glutathione S-transferase mu 1)
- HDAC11 (histone deacetylase 11)
- IGFBP4 (insulin like growth factor binding protein 4)
- IGFBP5 (insulin like growth factor binding protein 5)
- ITM2B (integral membrane protein 2B)
- LDHB (lactate dehydrogenase B)
- LRP1 (LDL receptor related protein 1)
- MAT2B (methionine adenosyltransferase 2 non-catalytic beta subunit)
- MMD2 (monocyte to macrophage differentiation associated 2)
- NCDN (neurochondrin)
- NDN (necdin, MAGE family member)
- NDRG1 (N-myc downstream regulated 1)
- NDRG2 (NDRG family member 2)
- NSF (N-ethylmaleimide sensitive factor, vesicle fusing ATPase)
- OSBPL1A (oxysterol binding protein like 1A)
- PFKM (phosphofructokinase, muscle)
- PINK1 (PTEN induced kinase 1)
- PLA2G7 (phospholipase A2 group VII)
- PLEKHB2 (pleckstrin homology domain containing B2)
- PLP1 (proteolipid protein 1)
- PYGB (glycogen phosphorylase B)
- QDPR (quinoid dihydropteridine reductase)
- RACGAP1 (Rac GTPase activating protein 1)
- REEP5 (receptor accessory protein 5)
- RRM2 (ribonucleotide reductase regulatory subunit M2)
- SELENOP (selenoprotein P)
- SPARC (secreted protein acidic and cysteine rich)
- SPARCL1 (SPARC like 1)
- TACC3 (transforming acidic coiled-coil containing protein 3)
- TEF (TEF transcription factor, PAR bZIP family member)
- TMCC2 (transmembrane and coiled-coil domain family 2)
- TOP2A (DNA topoisomerase II alpha)
- TTC39C (tetratricopeptide repeat domain 39C)
- USP29 (ubiquitin specific peptidase 29)
